microRNA set: CACNA1G
Species: Homo sapiens
Database: miEAA, miRTarBase mature

microRNAs (5):
- hsa-miR-4755-5p
- hsa-miR-6883-3p
- hsa-miR-3162-3p
- hsa-miR-4446-5p
- hsa-miR-5006-3p
